Organism: Homo sapiens
Source: TransmiR v3, ChIP-seq

Level 2: binding at a promoter supported by high-throughput data (2):
hsa-mir-4461, hsa-mir-4485

Transcription factor: DROSHA (drosha ribonuclease III)
